Organism: Gallus gallus
Source: Gene Ontology annotations
Aspect: molecular function
Evidence codes: IBA biological aspect of ancestor; IEA electronic annotation

Genes annotated directly (2):
- UBA7: enables, IEA; IBA
- UBA6: enables, IEA; IBA

GO term: ubiquitin activating enzyme activity
Catalysis of the reaction: E1 + ubiquitin + ATP--> E1-ubiquitin + AMP + PPi, where the E1-ubiquitin linkage is a thioester bond between the C-terminal glycine of Ub and a sulfhydryl side group of an E1 cysteine residue. This is the first step in a cascade of reactions in which ubiquitin is ultimately added to a protein substrate.
Identifier: GO:0004839
Parent terms: is a ubiquitin-like modifier activating enzyme activity
